Organism: Xenopus tropicalis
Source: Alliance of Genome Resources disease annotations
Evidence codes: IEA electronic annotation

Associated genes (1):
- atp11c (ATPase, class VI, type 11C): implicated via orthology, IEA based on ATP11C (Hsa)

Disease: X-linked congenital hemolytic anemia
A congenital hemolytic anemia characterized by mild congenital hemolytic anemia without morphologic red cell abnormalities that has material basis in hemizygous mutation in the ATP11C gene on chromosome Xq27.1.
Identifier: DOID:0111846
Synonyms: ATP11C-RELATED CONDITION; HACXL
Parent terms: is a X-linked recessive disease; is a congenital hemolytic anemia
